microRNA set: MACROD2
Species: Homo sapiens
Database: miEAA, NPInter mature

microRNAs (38):
- hsa-miR-593-3p
- hsa-miR-4271
- hsa-miR-328-3p
- hsa-miR-935
- hsa-miR-1909-3p
- hsa-miR-125a-3p
- hsa-miR-4310
- hsa-miR-340-3p
- hsa-miR-4291
- hsa-miR-450a-5p
- hsa-miR-625-3p
- hsa-miR-4279
- hsa-miR-205-3p
- hsa-miR-1266-5p
- hsa-miR-122-3p
- hsa-miR-433-3p
- hsa-miR-942-5p
- hsa-miR-2110
- hsa-miR-374a-3p
- hsa-miR-331-3p
- hsa-miR-26b-3p
- hsa-miR-3127-5p
- hsa-miR-621
- hsa-miR-374b-3p
- hsa-miR-663b
- hsa-miR-466
- hsa-miR-599
- hsa-miR-1915-3p
- hsa-miR-202-3p
- hsa-miR-129-2-3p
- hsa-miR-630
- hsa-miR-15a-3p
- hsa-miR-497-3p
- hsa-miR-26a-1-3p
- hsa-miR-938
- hsa-miR-187-3p
- hsa-miR-26a-2-3p
- hsa-miR-580-3p
